# brassinosteroid binding

Organism: Arabidopsis thaliana
Source: Gene Ontology annotations
Aspect: molecular function
Evidence codes: IDA direct assay

Binding to a brassinosteroid.

Genes annotated directly (1):
- CYP72C1 (cytochrome p450 72c1): enables, IDA PMID:20669042

Identifier: GO:0090411
Parent terms: is a steroid binding
